Organism: Homo sapiens
Source: Enrichr library BioPlex 2017
Set type: proteins that physically interact with the named protein or belong to its complex
Resource: http://bioplex.hms.harvard.edu/

Genes (108):
- APOBEC3C (apolipoprotein B mRNA editing enzyme catalytic subunit 3C)
- BMS1 (BMS1 ribosome biogenesis factor)
- BRIX1 (biogenesis of ribosomes BRX1)
- C1QBP (complement C1q binding protein)
- C8orf33 (chromosome 8 open reading frame 33)
- CDK12 (cyclin dependent kinase 12)
- CNBP (CCHC-type zinc finger nucleic acid binding protein)
- DAP3 (death associated protein 3)
- DDX21 (DExD-box helicase 21)
- DHX30 (DExH-box helicase 30)
- DHX57 (DExH-box helicase 57)
- DKC1 (dyskerin pseudouridine synthase 1)
- FTSJ3 (FtsJ RNA 2'-O-methyltransferase 3)
- GLE1 (GLE1 RNA export mediator)
- GLYR1 (glyoxylate reductase 1 homolog)
- GPATCH4 (G-patch domain containing 4 (gene/pseudogene))
- GTPBP4 (GTP binding protein 4)
- H1-6 (H1.6 linker histone, cluster member)
- H2AC20 (H2A clustered histone 20)
- IGF2BP1 (insulin like growth factor 2 mRNA binding protein 1)
- KNOP1 (lysine rich nucleolar protein 1)
- KRR1 (KRR1 small subunit processome component)
- MACROH2A2 (macroH2A.2 histone)
- MKRN1 (makorin ring finger protein 1)
- MOV10 (Mov10 RNA helicase)
- MPHOSPH10 (M-phase phosphoprotein 10)
- MRPL32 (mitochondrial ribosomal protein L32)
- MRPL52 (mitochondrial ribosomal protein L52)
- MRPS16 (mitochondrial ribosomal protein S16)
- MRPS31 (mitochondrial ribosomal protein S31)
- MRPS35 (mitochondrial ribosomal protein S35)
- MRPS9 (mitochondrial ribosomal protein S9)
- NIFK (nucleolar protein interacting with the FHA domain of MKI67)
- NOC4L (nucleolar complex associated 4 homolog)
- NOP53 (NOP53 ribosome biogenesis factor)
- NOP56 (NOP56 ribonucleoprotein)
- NPM1 (nucleophosmin 1)
- NSA2 (NSA2 ribosome biogenesis factor)
- NUCLEOLIN (nucleolin multifunctional protein)
- PTCD3 (pentatricopeptide repeat domain 3)
- PUM3 (pumilio RNA binding family member 3)
- PURA (purine rich element binding protein A)
- PURB (purine rich element binding protein B)
- RBM19 (RNA binding motif protein 19)
- RBM34 (RNA binding motif protein 34)
- RBM4 (RNA binding motif protein 4)
- RBMS1 (RNA binding motif single stranded interacting protein 1)
- RPF2 (ribosome production factor 2 homolog)
- RPL10A (ribosomal protein L10a)
- RPL13 (ribosomal protein L13)
- RPL13A (ribosomal protein L13a)
- RPL14 (ribosomal protein L14)
- RPL17 (ribosomal protein L17)
- RPL18 (ribosomal protein L18)
- RPL18A (ribosomal protein L18a)
- RPL23A (ribosomal protein L23a)
- RPL27 (ribosomal protein L27)
- RPL29 (ribosomal protein L29)
- RPL3 (ribosomal protein L3)
- RPL31 (ribosomal protein L31)
- RPL32 (ribosomal protein L32)
- RPL34 (ribosomal protein L34)
- RPL35 (ribosomal protein L35)
- RPL35A (ribosomal protein L35a)
- RPL37A (ribosomal protein L37a)
- RPL4 (ribosomal protein L4)
- RPL6 (ribosomal protein L6)
- RPL7A (ribosomal protein L7a)
- RPL8 (ribosomal protein L8)
- RPL9 (ribosomal protein L9)
- RPLP0 (ribosomal protein lateral stalk subunit P0)
- RPLP1 (ribosomal protein lateral stalk subunit P1)
- RPLP2 (ribosomal protein lateral stalk subunit P2)
- RPS10 (ribosomal protein S10)
- RPS12 (ribosomal protein S12)
- RPS13 (ribosomal protein S13)
- RPS14 (ribosomal protein S14)
- RPS15 (ribosomal protein S15)
- RPS16 (ribosomal protein S16)
- RPS17 (ribosomal protein S17)
- RPS18 (ribosomal protein S18)
- RPS19 (ribosomal protein S19)
- RPS2 (ribosomal protein S2)
- RPS20 (ribosomal protein S20)
- RPS24 (ribosomal protein S24)
- RPS25 (ribosomal protein S25)
- RPS28 (ribosomal protein S28)
- RPS3 (ribosomal protein S3)
- RPS3A (ribosomal protein S3A)
- RPS5 (ribosomal protein S5)
- RPS8 (ribosomal protein S8)
- RPS9 (ribosomal protein S9)
- RPSA (ribosomal protein SA)
- SF3B1 (splicing factor 3b subunit 1)
- SF3B4 (splicing factor 3b subunit 4)
- SREK1 (splicing regulatory glutamic acid and lysine rich protein 1)
- SRSF5 (serine and arginine rich splicing factor 5)
- STAU1 (staufen double-stranded RNA binding protein 1)
- SURF2 (surfeit 2)
- TRIM71 (tripartite motif containing 71)
- U2AF2 (U2 small nuclear RNA auxiliary factor 2)
- WDR46 (WD repeat domain 46)
- YBX1 (Y-box binding protein 1)
- YBX3 (Y-box binding protein 3)
- ZC3HAV1 (zinc finger CCCH-type containing, antiviral 1)
- ZCRB1 (zinc finger CCHC-type and RNA binding motif containing 1)
- ZNF2 (zinc finger protein 2)
- ZNF512 (zinc finger protein 512)

Gene set: RRS1
